Organism: Homo sapiens
Source: Enrichr library Rummagene kinases
Set type: gene sets mined from supplementary tables of open-access papers
Resource: https://rummagene.com/

Genes (80):
- MRPL12 (mitochondrial ribosomal protein L12)
- MRPS35 (mitochondrial ribosomal protein S35)
- MRPS11 (mitochondrial ribosomal protein S11)
- MRPL10 (mitochondrial ribosomal protein L10)
- MRPL19 (mitochondrial ribosomal protein L19)
- MRPS21 (mitochondrial ribosomal protein S21)
- MRPS7 (mitochondrial ribosomal protein S7)
- MRPL48 (mitochondrial ribosomal protein L48)
- MRPL58 (mitochondrial ribosomal protein L58)
- MRPL53 (mitochondrial ribosomal protein L53)
- MRPL55 (mitochondrial ribosomal protein L55)
- MRPL3 (mitochondrial ribosomal protein L3)
- MRPS22 (mitochondrial ribosomal protein S22)
- MRPS17 (mitochondrial ribosomal protein S17)
- MRPL20 (mitochondrial ribosomal protein L20)
- MRPL9 (mitochondrial ribosomal protein L9)
- MRPL50 (mitochondrial ribosomal protein L50)
- MRPL16 (mitochondrial ribosomal protein L16)
- MRPS18C (mitochondrial ribosomal protein S18C)
- MRPS27 (mitochondrial ribosomal protein S27)
- PTCD3 (pentatricopeptide repeat domain 3)
- MRPL57 (mitochondrial ribosomal protein L57)
- MRPL1 (mitochondrial ribosomal protein L1)
- MRPL37 (mitochondrial ribosomal protein L37)
- MRPL52 (mitochondrial ribosomal protein L52)
- MRPL13 (mitochondrial ribosomal protein L13)
- MRPS10 (mitochondrial ribosomal protein S10)
- MRPL17 (mitochondrial ribosomal protein L17)
- MRPS30 (mitochondrial ribosomal protein S30)
- MRPL4 (mitochondrial ribosomal protein L4)
- MRPS34 (mitochondrial ribosomal protein S34)
- GADD45GIP1 (GADD45G interacting protein 1)
- MRPS33 (mitochondrial ribosomal protein S33)
- MRPL23 (mitochondrial ribosomal protein L23)
- CHCHD1 (coiled-coil-helix-coiled-coil-helix domain containing 1)
- MRPL47 (mitochondrial ribosomal protein L47)
- MIEF1 (mitochondrial elongation factor 1)
- DAP3 (death associated protein 3)
- MRPL46 (mitochondrial ribosomal protein L46)
- MRPL43 (mitochondrial ribosomal protein L43)
- MRPL18 (mitochondrial ribosomal protein L18)
- MRPS16 (mitochondrial ribosomal protein S16)
- MRPL28 (mitochondrial ribosomal protein L28)
- MRPS18A (mitochondrial ribosomal protein S18A)
- MRPL22 (mitochondrial ribosomal protein L22)
- MRPS18B (mitochondrial ribosomal protein S18B)
- MRPL34 (mitochondrial ribosomal protein L34)
- MRPL39 (mitochondrial ribosomal protein L39)
- MRPS23 (mitochondrial ribosomal protein S23)
- AURKAIP1 (aurora kinase A interacting protein 1)
- MRPL40 (mitochondrial ribosomal protein L40)
- MRPL27 (mitochondrial ribosomal protein L27)
- MRPL49 (mitochondrial ribosomal protein L49)
- MRPL30 (mitochondrial ribosomal protein L30)
- MRPL15 (mitochondrial ribosomal protein L15)
- MRPL41 (mitochondrial ribosomal protein L41)
- MRPL14 (mitochondrial ribosomal protein L14)
- MRPL32 (mitochondrial ribosomal protein L32)
- MRPL38 (mitochondrial ribosomal protein L38)
- MRPL24 (mitochondrial ribosomal protein L24)
- MRPS2 (mitochondrial ribosomal protein S2)
- MRPL54 (mitochondrial ribosomal protein L54)
- MRPS5 (mitochondrial ribosomal protein S5)
- MRPL44 (mitochondrial ribosomal protein L44)
- MRPS26 (mitochondrial ribosomal protein S26)
- MRPS9 (mitochondrial ribosomal protein S9)
- MRPL21 (mitochondrial ribosomal protein L21)
- MRPS12 (mitochondrial ribosomal protein S12)
- MRPS6 (mitochondrial ribosomal protein S6)
- MRPL42 (mitochondrial ribosomal protein L42)
- MRPL35 (mitochondrial ribosomal protein L35)
- MRPL45 (mitochondrial ribosomal protein L45)
- MRPS14 (mitochondrial ribosomal protein S14)
- MRPS15 (mitochondrial ribosomal protein S15)
- MRPL51 (mitochondrial ribosomal protein L51)
- MRPS31 (mitochondrial ribosomal protein S31)
- MRPL11 (mitochondrial ribosomal protein L11)
- MRPL33 (mitochondrial ribosomal protein L33)
- MRPL2 (mitochondrial ribosomal protein L2)
- MRPS25 (mitochondrial ribosomal protein S25)

Gene list: PMC6859486-mmc2.xlsx-Fig S4A - GTPBP10-FLAG CoIP HEK-New Ribosome Nomenclature EPHA3
Study: PMC6859486
